GO term: histone H4K20me2 reader activity
Species: Bos taurus
Database: Gene Ontology annotations
Description: A histone reader that recognizes a histone H4 dimethylated at lysine 20.
Identifier: GO:0140005
Parent terms: is a histone H4 reader activity
Aspect: molecular function
Evidence codes: IBA biological aspect of ancestor; IEA electronic annotation; ISS sequence or structural similarity

Genes annotated directly (4):
- TP53BP1 (tumor protein p53 binding protein 1): enables, IBA; IEA
- L3MBTL2 (L3MBTL histone methyl-lysine binding protein 2): enables, ISS
- MBTD1 (mbt domain containing 1): enables, IEA
- KDM4A (lysine demethylase 4A): enables, IEA
